Organism: Homo sapiens
Source: miEAA, GO Annotations indirect mature

microRNAs (35):
- hsa-miR-7154-3p
- hsa-miR-193b-5p
- hsa-miR-7106-5p
- hsa-miR-6778-5p
- hsa-miR-186-3p
- hsa-miR-3170
- hsa-miR-26a-5p
- hsa-miR-2116-3p
- hsa-miR-1302
- hsa-miR-6890-5p
- hsa-miR-520h
- hsa-miR-5587-5p
- hsa-miR-4298
- hsa-miR-1226-3p
- hsa-miR-6832-5p
- hsa-miR-6741-3p
- hsa-let-7b-5p
- hsa-miR-4739
- hsa-miR-4264
- hsa-miR-6801-5p
- hsa-miR-6849-3p
- hsa-miR-5004-5p
- hsa-miR-4756-5p
- hsa-miR-5681a
- hsa-miR-197-3p
- hsa-miR-150-5p
- hsa-miR-1321
- hsa-miR-4713-5p
- hsa-miR-484
- hsa-miR-3155b
- hsa-miR-622
- hsa-miR-532-3p
- hsa-miR-3155a
- hsa-miR-6855-5p
- hsa-miR-520g-3p

microRNA set: choline-phosphate cytidylyltransferase activity (GO:0004105)
